Organism: Pseudomonas aeruginosa PAO1
Source: Gene Ontology annotations
Aspect: biological process
Evidence codes: IBA biological aspect of ancestor; IEA electronic annotation

Genes annotated directly (4):
- cdhA (3-hydroxybutyryl-CoA dehydrogenase): involved in, IEA
- cdhB: involved in, IEA
- cdhC: involved in, IEA
- PA3753 (hypothetical protein): involved in, IBA

Further genes annotated to more specific terms (3):
- dhcA (dehydrocarnitine CoA transferase subunit A)
- dhcB (dehydrocarnitine CoA transferase subunit B)
- PA5388 (hypothetical protein)

GO term: carnitine metabolic process
The chemical reactions and pathways involving carnitine (hydroxy-trimethyl aminobutyric acid), a compound that participates in the transfer of acyl groups across the inner mitochondrial membrane.
Identifier: GO:0009437
Synonyms: carnitine metabolism; vitamin Bt metabolic process; vitamin Bt metabolism
Parent terms: is a amino-acid betaine metabolic process
Child terms with annotated genes: carnitine catabolic process (6)
